Gene list: DNA-directed 5'-3' RNA polymerase activity (GO:0003899)
Species: Saccharomyces cerevisiae
Database: YeastEnrichr library GO Molecular Function 2018
Set type: genes annotated to a Gene Ontology molecular function

Genes (34):
- RPC40 (DNA-directed RNA polymerase core subunit RPC40)
- RPC37 (DNA-directed RNA polymerase III subunit C37)
- RPA49 (DNA-directed RNA polymerase I subunit RPA49)
- RPB10 (DNA-directed RNA polymerase core subunit RPB10)
- RPO41 (DNA-directed RNA polymerase)
- RPC10 (DNA-directed RNA polymerase core subunit RPC10)
- RPA43 (DNA-directed RNA polymerase I subunit RPA43)
- RPB3 (DNA-directed RNA polymerase II core subunit RPB3)
- RPB5 (DNA-directed RNA polymerase core subunit RPB5)
- PRI2 (DNA primase subunit PRI2)
- RPA34 (DNA-directed RNA polymerase I subunit RPA34)
- RPB7 (DNA-directed RNA polymerase II subunit RPB7)
- RPC11 (DNA-directed RNA polymerase III core subunit RPC11)
- RPO21 (DNA-directed RNA polymerase II core subunit RPO21)
- RPC53 (DNA-directed RNA polymerase III subunit C53)
- RPB11 (DNA-directed RNA polymerase II core subunit RPB11)
- RPA12 (DNA-directed RNA polymerase I core subunit RPA12)
- RPA190 (DNA-directed RNA polymerase I core subunit RPA190)
- PRI1 (DNA primase subunit PRI1)
- RPO26 (DNA-directed RNA polymerase core subunit RPO26)
- RPB2 (DNA-directed RNA polymerase II core subunit RPB2)
- RPC19 (DNA-directed RNA polymerase core subunit RPC19)
- RPB4 (DNA-directed RNA polymerase II subunit RPB4)
- RPA135 (DNA-directed RNA polymerase I core subunit RPA135)
- RPB8 (DNA-directed RNA polymerase core subunit RPB8)
- RPC82 (DNA-directed RNA polymerase III subunit C82)
- RPC17 (DNA-directed RNA polymerase III subunit RPC17)
- RET1 (DNA-directed RNA polymerase III core subunit RET1)
- RPC31 (DNA-directed RNA polymerase III subunit C31)
- RPC34 (DNA-directed RNA polymerase III subunit C34)
- RPA14 (DNA-directed RNA polymerase I subunit RPA14)
- RPB9 (DNA-directed RNA polymerase II core subunit RPB9)
- RPC25 (DNA-directed RNA polymerase III subunit RPC25)
- RPO31 (DNA-directed RNA polymerase III core subunit RPO31)
